Organism: Homo sapiens
Source: Harmonizome dataset GeneRIF Biological Term Annotations
Set type: biological term
Association: gene-biological term associations from literature-supported statements describing functions of genes
Measurement: association by literature curation

Genes (7):
CAMP, CFTR, FN3KRP, KCNH2, MC4R, MT-CO1, NR4A2

Gene set: aminoglycoside
